Organism: Mus musculus
Source: DoRothEA, low-confidence levels D and E
Confidence scale: A (highest, curated) to E (lowest, predicted from motifs or co-expression)

Confidence E, positive mode of regulation (1378):
1110004F10Rik, 1110059G10Rik, 1600012H06Rik, 1700066M21Rik, 4930453N24Rik, 6030458C11Rik, A130010J15Rik, Aasdhppt, Abca5, Abcc1, Abcd3, Abhd2, Abraxas2, Acacb, Acadl, Acap2, Acbd3, Acbd5, Acsl3, Actn4, Actr2, Adam10, Adam17, Adam9, Adar,
Adgre5, Adipor1, Ado, Afg3l2, Aggf1, Ahcyl1, AI467606, Aip, Airim, Akap11, Akap13, Akirin1, Alg10, Alg11, Alkbh7, Amd1, Amd2, Ammecr1, Ampd3, Anapc5, Ankdd1a, Ankef1, Ankib1, Ankrd12, Ankrd17,
Ankrd29, Ap1ar, Ap1g1, Ap1s1, Ap1s3, Ap3b1, Ap3m1, Ap4e1, Ap5m1, Apc, Api5, Aplp2, Apool, Appl1, Aqr, Arcn1, Arf2, Arf6, Arfgef1, Arfgef2, Arhgap5, Arhgef12, Arhgef15, Arid2, Ark2n,
Arl2, Arl2bp, Arl5a, Arl8b, Armc3, Arpc1b, Arrdc2, As3mt, Asah2, Asb6, Ascc3, Asf1a, Ash1l, Asxl2, Atad1, Ate1, Atf6, Atg4d, Atmin, Atp11a, Atp11b, Atp1a2, Atp2a1, Atp2a2, Atp2c1,
Atp5f1d, Atp5mg, Atp6v1a, Atp8b1, Atrn, Atrx, Atxn1l, Atxn7l3b, AW549877, Axin2, Axl, Azi2, Azin1, B230219D22Rik, B3gnt5, Bach1, Bad, Bag5, Baz1b, Bbln, Bbs5, BC048403, Bcl2l13, Bcl7c, Bdp1,
Bicd2, Bicra, Birc6, Bloc1s1, Bloc1s6, Bltp2, Bltp3a, Bltp3b, Bms1, Bnip2, Bod1l, Bpnt2, Brap, Brcc3, Brpf3, Btbd1, Btbd6, Btbd7, Btf3l4, C1qtnf1, C2cd5, Cab39, Cabp1, Cand1, Canx,
Caprin1, Carmil1, Carmil2, Cask, Casp8ap2, Cast, Catip, Cavin3, Cbfa2t2, Cbll1, Cc2d1a, Ccdc117, Ccdc149, Ccdc3, Ccdc47, Ccdc54, Ccer2, Ccnk, Cct4, Cd164, Cd82, Cdc27, Cdc34, Cdc34b, Cdc50a,
Cdc5l, Cdc73, Cdhr4, Cdk11b, Cdk12, Cdkn2d, Cdyl, Cebpz, Cep20, Cep250, Cep350, Cep68, Cep76, Cers5, Cers6, Cert1, Cfap77, Cfap97, Chadl, Champ1, Chd8, Chd9, Chm, Chmp2b, Chp1,
Chuk, Ckap5, Clcc1, Clcn3, Cldn6, Clec16a, Clec18a, Clec4a2, Clec4a3, Clec4a4, Clec4b1, Clec4b2, Clint1, Clip1, Cln3, Clock, Clpsl2, Clptm1, Clpx, Cltc, Cmtm6, Cnot1, Coa7, Cog5, Copa,
Copb1, Copb2, Copg1, Coro1b, Cox10, Cox4i2, Cox6a2, Cox7a1, Coxfa4l3, Cpd, Cpeb4, Cpne3, Cpsf2, Cpsf4, Crb3, Crip2, Crk, Crkl, Crtc3, Crx, Crybg3, Csde1, Cse1l, Csnk1a1, Csnk2a1,
Cst3, Cst5, Cstf2t, Ctnna1, Ctr9, Ctss, Cul3, Cul5, Cwc25, Cyb561a3, Cyb5r3, Cyp51, D16Ertd472e, D5Ertd579e, Daglb, Dars2, Dbt, Dcaf1, Dcaf10, Dcaf12, Dcaf7, Dclre1a, Dcp1a, Dctn4, Ddah2,
Ddb2, Ddhd1, Ddhd2, Ddx1, Ddx17, Ddx18, Ddx19a, Ddx19b, Ddx21, Ddx42, Ddx46, Ddx52, Ddx6, Dennd2a, Dennd4c, Dhrs4, Dhx29, Dhx32, Dhx34, Dhx36, Dhx9, Dip2b, Dis3, Dixdc1, Dlat,
Dlg1, Dmwd, Dmxl1, Dnah2, Dnaja2, Dnajc12, Dnajc14, Dnajc21, Dnajc24, Dnajc3, Dnajc30, Dnajc4, Dnajc5b, Dnm2, Dnttip1, Dnttip2, Doc2a, Dock8, Dpf2, Dpm3, Dpp8, Dr1, Drc4, Dsc2, Dsg2,
Dxo, Dync1h1, Dync1li2, Dync2li1, Eaf1, Ears2, Ecpas, Edem1, Edem3, Edf1, Eea1, Efcab14, Efl1, Efr3a, Egln1, Ei24, Eif2ak4, Eif2s1, Eif3a, Eif3j1, Eif3j2, Eif4e, Eif4g1, Eif4g2, Elf1,
Eloa, Emc1, Enkd1, Enox2, Entpd7, Ep300, Epb41, Epha1, Eprs1, Erap1, Erbb2, Erc1, Eri3, Esf1, Espl1, Etv3, Exoc3l, Exoc5, Exoc8, Eya3, Faf2, Fahd1, Fam120a, Fam135a, Fam168b,
Fam169a, Fam178b, Fam186b, Fam199x, Fam234a, Fam32a, Fam78a, Fam89b, Fam91a1, Fam98c, Fan1, Fastkd2, Fbxo11, Fbxo22, Fbxo28, Fbxo40, Fbxo45, Fbxw11, Fbxw2, Fcer2a, Fem1b, Fes, Fgd2, Fgd6, Fgfr1,
Fhip1a, Fis1, Fkbp6, Fkbp8, Fkbp9, Flad1, Fmod, Fndc3a, Fntb, Foxd4, Fpr1, Frmd4a, Frrs1, Frs2, Fscn1, Fscn3, Fut10, Fzr1, G3bp1, G3bp2, G6pc1, Galnt1, Galnt9, Galr2, Gan,
Gapvd1, Gart, Gcc2, Gdi2, Gemin5, Gfm1, Gfm2, Gigyf2, Git2, Gk5, Glis2, Glo1, Gmps, Gna13, Gnai3, Gne, Gng10, Gnl3l, Gnpnat1, Gns, Golga4, Golga7, Gon4l, Gosr1, Gpatch11,
Gpd2, Gpr143, Gpr75, Gramd1a, Grcc10, Gria4, Grin2d, Grip2, Gsdma, Gsk3b, Gspt1, Gsr, Gtf2a1, Gtf2h3, Gtf2i, Gtf3c3, Gtf3c4, Guf1, Guk1, H6pd, Hacd2, Hacd4, Haus2, Haus5, Haus6,
Hbq1a, Hbq1b, Hbs1l, Hccs, Heatr1, Hectd1, Helz, Herc1, Herc3, Herc4, Higd2a, Hipk1, Hipk2, Hipk3, Hk1, Hmgcr, Hmgcs1, Hmgn1, Hnrnpc, Hnrnpf, Hnrnpk, Hnrnpu, Homer3, Hps3, Hps4,
Hps5, Hs2st1, Hsbp1l1, Hsd17b12, Hspa13, Hspa4, Hspa4l, Hspa9, Hspb2, Huwe1, Iars2, Ibtk, Ice1, Ide, Idh3a, Ifitm1, Ifitm2, Ifitm3, Ifitm6, Ifitm7, Ifnar1, Ift140, Ift88, Igf2r, Il34,
Imp3, Incenp, Ints2, Ipo5, Ipo7, Ipo8, Ipo9, Ippk, Irak3, Ireb2, Itch, Itga2b, Itpr2, Itpripl2, Itsn2, Jak1, Jmjd6, Kansl2, Kansl3, Kat6a, Kctd14, Kctd20, Kctd5, Kctd6, Kdf1,
Kdm1b, Kdm5a, Kdm5b, Kif16b, Kif21a, Kif22, Kif2a, Klc3, Klf2, Klhdc10, Klhl11, Klhl15, Klhl41, Klhl8, Klhl9, Klk9, Kmt2c, Kmt2d, Kpna3, Kpna6, Kpnb1, Kras, Krr1, Ktn1, L2hgdh,
Lamp2, Lamtor3, Lamtor4, Lancl1, Larp1, Larp4, Lin54, Lman1, Lmbr1, Lmbrd2, Lnx2, Lonp2, Lpcat3, Lrba, Lrp12, Lrpprc, Lrrc2, Lrrc58, Lsm14a, Lsm2, Ltn1, Lypla1, Lyrm2, Lysmd3, Lyst,
Lzic, M6pr, Mab21l3, Macroh2a1, Mad2l1, Magt1, Malt1, Man1a2, Map1lc3a, Map1lc3b, Map2k1, Map2k4, Map3k1, Map3k11, Map3k19, Map7, Mapk1, Mapk11, Mapk3, Marchf2, Mars2, Marveld2, Mb, Mbnl3, Mboat4,
Mbtps2, Mcfd2, Mcm4, Mcmbp, Mcoln3, Mcrip1, Mdn1, Me1, Med1, Med13, Med13l, Med24, Mef2a, Megf9, Meioc, Meis3, Melk, Metrn, Mettl13, Mettl26, Mfap1a, Mfap1b, Mfap3, Mfsd6, Mgat2,
Mgmt, Mib1, Micos13, Mid2, Mief1, Milr1, Mios, Mkln1, Mkrn2, Mmadhc, Mmp17, Mmp19, Mms19, Mob1a, Mphosph10, Mpv17l, Mrpl10, Mrpl19, Mrpl28, Mrpl34, Mrpl41, Mrpl55, Mrps10, Mrps30, Mrps35,
Msantd4, Msh3, mt-Atp6, mt-Cytb, mt-Nd3, Mtdh, Mtf1, Mtmr12, Mtmr6, Mtor, Mtpn, Mtrex, Mtrr, Muc4, Myadm, Mycbp2, Myh13, Mysm1, Mzt2, Naa15, Naa20, Naa30, Naa50, Nanp, Nars1,
Nbeal1, Nbl1, Nbr1, Ncbp2, Nckap1, Ncoa2, Ncoa3, Ncoa4, Nde1, Ndfip2, Ndufa11, Ndufa13, Ndufb7, Ndufb8, Ndufs1, Nek4, Nemf, Nenf, Nf1, Nfat5, Nfatc3, Nfkb1, Niban3, Nif3l1, Nipa2,
Nipbl, Nkapd1, Nkiras2, Nme3, Nme4, Nomo1, Nop9, Nosip, Noto, Npat, Npepps, Nras, Nrip1, Nrtn, Nsd1, Nsd2, Nt5c2, Nt5m, Nubp2, Nucleolin, Nudt21, Nup153, Nup155, Nup205, Nup50,
Nup50l, Nup88, Nus1, Nxnl1, Ola1, Opa1, Opn3, Osbp, Osbp2, Osbpl11, Osbpl8, Otud5, Otud6b, Oxr1, P2rx5, Pabpc1, Paics, Paip2, Pak2, Palb2, Palld, Pals1, Pank2, Pank3, Parg,
Parp1, Patl1, Pbrm1, Pcbp1, Pcbp4, Pcdhga6, Pcdhga9, Pcdhgb5, Pcdhgb7, Pcdhgc3, Pcnx1, Pdcd7, Pdcl, Pdcl2, Pde12, Pdia6, Pdlim7, Pdpk1, Pds5a, Pdzd8, Pex13, Pfdn5, Pgm2, Pgs1, Phax,
Phf20, Phf6, Phf7, Phkg2, Phyh, Pign, Pigq, Pigt, Pik3cd, Pik3r4, Pikfyve, Pin1, Pin1rt1, Pinlyp, Pip4k2c, Pja2, Pkd1l2, Pla2g15, Plaa, Plk5, Pls1, Pmf1, Pnpla8, Pnpo, Pogk,
Poglut3, Pole3, Polr1b, Polr2a, Polr2b, Polr2j, Polr3b, Polr3k, Pomgnt1, Pomk, Ppat, Ppig, Ppm1l, Ppp1ca, Ppp1cc, Ppp1r12c, Ppp1r14a, Ppp1r36, Ppp1r3d, Ppp1r8, Ppp2ca, Ppp2r2a, Ppp2r5d, Ppp2r5e, Ppp4r3b,
Ppp6c, Pptc7, Prdm4, Prdx2, Prelid3b, Prkar1a, Prkar2a, Prkdc, Prmt5, Prodh, Prorp, Prpf40a, Prr5, Prrc1, Prrc2b, Prrc2c, Prtn3, Prx, Psma6, Psmc1, Psmd7, Psme3, Ptar1, Ptbp3, Ptpn11,
Ptpn13, Ptprs, Pum1, Pura, Pus1, Pvr, Qng1, Qser1, Rab10, Rab11a, Rab11b, Rab11fip1, Rab11fip2, Rab14, Rab18, Rab34, Rab3gap1, Rab3gap2, Rab5a, Rab6a, Rab7, Rab8a, Rabac1, Rabgef1, Rabl3,
Rad23b, Rad50, Rad51d, Ralgapb, Ramac, Ran, Ranbp2, Ranbp6, Ranbp9, Raph1, Rb1, Rb1cc1, Rbak, Rbbp5, Rbm5, Rbm8a, Rbm8a2, Rbmx, Rbmxl1, Rc3h2, Rcor1, Rdx, Recql, Reep2, Rest,
Rex2, Rexo1, Rfwd3, Rgp1, Rgs7, Rhbg, Rhoc, Rif1, Rilpl1, Rimklb, Riok3, Riox2, Ripk1, Ripor2, Rlig1, Rlim, Rmnd5a, Rnaseh1, Rnaseh2c, Rnf111, Rnf125, Rnf14, Rnf141, Rnf145, Rnf169,
Rnf20, Rnf40, Rnf6, Rnf8, Rnmt, Ro60, Rock1, Rp2, Rpl13, Rpl28, Rpl3l, Rpl6, Rpl7l1, Rprd1b, Rps15, Rps6ka1, Rps6ka3, Rps6kb1, Rras, Rrm1, Rrm2b, Rrp15, Rrp1b, Rsbn1, Rtl6,
Rufy3, Ryr1, Sacm1l, Sars2, Sbno1, Sc5d, Scaf11, Scarb2, Sco1, Scrn3, Scyl2, Sdad1, Sde2, Sec16b, Sec23a, Sec23b, Sec23ip, Sec24a, Sec24b, Sec24c, Sec63, Secisbp2l, Sel1l, Selenoi, Selplg,
Senp1, Serbp1, Serf2, Sergef, Serinc1, Serpinb2, Serpinb6a, Serpinb6b, Serpinb6c, Serpinb6d, Serpinb6e, Serpine1, Set, Setd2, Setd7, Sgpp2, Sh2b3, Sh3glb1, Sharpin, Shisa5, Shoc2, Shprh, Sike1, Sirt2, Skic8,
Slain2, Slc12a4, Slc12a6, Slc12a9, Slc16a7, Slc18b1, Slc1a6, Slc23a2, Slc25a2, Slc25a46, Slc27a5, Slc30a6, Slc31a1, Slc35e1, Slc35f5, Slc39a6, Slc39a9, Slc4a1ap, Slc67a2, Slc7a6os, Slc9a1, Slk, Slu7, Smad1, Smap1,
Smarca5, Smarcc1, Smc1a, Smc2, Smc3, Smc4, Smcr8, Smg1, Smg6, Smim15, Smn1, Smpdl3b, Smurf1, Snapin, Snx11, Snx2, Socs6, Son, Sowahc, Sp1, Sp3, Spag4, Spg11, Spink2, Spint2,
Spire1, Spmip3, Spon2, Sprtn, Sptlc1, Spty2d1, Srfbp1, Srp68, Srp72, Srpk1, Srrd, St6galnac1, Stag1, Stam, Stat4, Stau1, Stk24, Stk26, Stk36, Stoml1, Stpg1, Strbp, Strn, Stt3a, Stt3b,
Stx17, Stx1b, Stxbp5, Styxl1, Suox, Supt16, Supt5, Suz12, Syncrip, Sypl1, Tab3, Taf1, Taf2, Taf4b, Taok1, Taok3, Tasor2, Tax1bp1, Tbc1d14, Tbc1d25, Tcaf1, Tcea1, Tcf20, Tcf25, Tecr,
Tex2, Tfam, Tfip11, Tgfbrap1, Tgm2, Tgoln1, Tgs1, Thumpd3, Tifa, Tipin, Tjp1, Tm9sf1, Tm9sf2, Tm9sf3, Tma7, Tmbim6, Tmc5, Tmco1, Tmed10, Tmed2, Tmed8, Tmem106b, Tmem131, Tmem167, Tmem184c,
Tmem185b, Tmem192, Tmem219, Tmem33, Tmem91, Tmf1, Tmod3, Tmppe, Tmtc1, Tmx1, Tnfrsf1b, Tnfrsf9, Tnfsf12, Tnks2, Tnpo1, Tnpo3, Tns2, Tom1l1, Tomm20l, Tomm7, Tomm70a, Top1, Top2a, Top2b, Tor1a,
Tox2, Tox4, Tpr, Traf3ip3, Tram1, Trappc10, Trappc11, Trappc8, Trim24, Trim37, Trim44, Trip11, Trip12, Trmt10c, Trpm7, Trrap, Tsn, Tsr1, Tstd2, Ttc28, Ttll4, Ttll6, Tubb4a, Tusc1, Tut7,
Tvp23b, Twf1, Tyw2, Ube2g1, Ube2k, Ube3a, Ube3c, Ube4a, Ubfd1, Ublcp1, Ubqln1, Ubqln2, Ubr5, Ubxn4, Uchl5, Uevld, Ufl1, Ugdh, Uggt1, Uhmk1, Unc45a, Upf1, Upf2, Uprt, Urb1,
Urb2, Urgcp, Uso1, Usp1, Usp10, Usp14, Usp29, Usp32, Usp34, Usp37, Usp38, Usp50, Usp6nl, Usp7, Usp8, Usp9x, Utp14a, Utp14b, Utp23, Utp25, Utp3, Uvrag, Vamp5, Vamp7, Vapa,
Vcpip1, Vdac2, Vegfb, Vezf1, Virma, Vkorc1, Vkorc1l1, Vps13b, Vps13d, Vps26a, Vps28, Vps35, Vps37a, Vps4b, Vrk2, Vta1, Vti1a, Vwa3a, Vwa8, Wac, Wapl, Washc5, Wdr12, Wdr13, Wdr26,
Wdr3, Wdr43, Wdr44, Wdr47, Wdr82, Wfdc3, Wipf2, Wnk1, Wrn, Wwc2, Xiap, Xpo4, Xpo7, Xpot, Xpr1, Xrcc5, Xrn2, Yap1, Yes1, Yif1b, Yipf5, Yipf6, Yjefn3, Ylpm1, Yme1l1,
Ypel1, Ythdf2, Ythdf3, Ywhab, Ywhaq, Zbtb11, Zbtb2, Zbtb24, Zbtb33, Zbtb43, Zbtb6, Zc3h13, Zc3h15, Zc3h7a, Zdhhc20, Zdhhc5, Zdhhc9, Zfhx2, Zfp146, Zfp148, Zfp24, Zfp281, Zfp334, Zfp335, Zfp358,
Zfp414, Zfp457, Zfp507, Zfp534, Zfp595, Zfp644, Zfp687, Zfp688, Zfp738, Zfp760, Zfp78, Zfp784, Zfp800, Zfp820, Zfp872, Zfp91, Zfp94, Zfp942, Zfp943, Zfp944, Zfp945, Zfp946, Zfp947, Zfp953, Zfp957,
Zfp978, Zfp979, Zfp980, Zfp981, Zfp984, Zfp985, Zfp986, Zfp987, Zfp988, Zfp989, Zfp990, Zfp991, Zfp992, Zfp993, Zfp994, Zfp995, Zfr, Zfy1, Zfy2, Zfyve9, Zhx1, Zmpste24, Znhit1, Zp3, Zranb1,
Zw10, Zyg11b, Zzz3

Transcription factor: Zfp770 (zinc finger protein 770)
